Gene set: Deficiency Of Dehydrogenase
Species: Homo sapiens
Database: Harmonizome dataset DisGeNET Gene-Disease Associations
Link: https://www.disgenet.org/browser/0/1/0/C1291311
Set type: disease
Association: gene-disease associations curated from genetic association studies
Measurement: genetic association by data aggregation from genome-wide association and other genetic association studies

Genes (8):
G6PC1 HSD17B6 KIT LIPT1 MADD NR3C2 PDGFRA TXNRD1
